cosyntropin
Homo sapiens, Harmonizome dataset GeneRIF Biological Term Annotations

A synthetic peptide that is identical to the 24-amino acid segment at the N-terminal of adrenocorticotropic hormone (corticotropin). A segment similar in all species, it contains the biological activity that stimulates production of corticosteroids in the adrenal cortex. It is used diagnostically to investigate adrenocortical insufficiency. (Chemical Entities of Biological Interest Ontology, CHEBI_3901)

Set type: biological term
Association: gene-biological term associations from literature-supported statements describing functions of genes
Measurement: association by literature curation

Genes (2):
- ABCA1 (ATP binding cassette subfamily A member 1)
- LCAT (lecithin-cholesterol acyltransferase)
